# dihydroorotate dehydrogenase (fumarate) activity

Organism: Saccharomyces cerevisiae S288C
Source: Gene Ontology annotations
Aspect: molecular function
Evidence codes: IEA electronic annotation; RCA reviewed computational analysis

Catalysis of the reaction: (S)-dihydroorotate + fumarate = orotate + succinate.

Genes annotated directly (1):
- URA1 (dihydroorotate dehydrogenase): enables, IEA; RCA (part of nucleotide biosynthetic process; occurs in cytosol; has input fumarate(2-); has input (S)-dihydroorotate; has output succinate(2-)); RCA (part of 'de novo' UMP biosynthetic process; occurs in cytosol; has input fumarate(2-); has input (S)-dihydroorotate; has output succinate(2-)); RCA (part of pyrimidine ribonucleotide biosynthetic process; occurs in cytosol; has input fumarate(2-); has input (S)-dihydroorotate; has output succinate(2-))

Identifier: GO:1990663
Parent terms: is a dihydroorotate dehydrogenase activity
